Organism: Arabidopsis thaliana
Source: Gene Ontology annotations
Aspect: biological process
Evidence codes: IGI genetic interaction; IMP mutant phenotype

Genes annotated directly (2):
- RGA1 (GRAS family transcription factor family protein): involved in, IGI with GAI PMID:11606552; IMP PMID:11606552
- GAI (GRAS family transcription factor family protein): involved in, IGI with RGA1 PMID:11606552

GO term: negative regulation of leaf development
Any process that stops, prevents or reduces the frequency, rate or extent of leaf development.
Identifier: GO:1905622
Synonyms: down regulation of leaf development; down-regulation of leaf development; downregulation of leaf development
Parent terms: is a negative regulation of developmental process; is a negative regulation of multicellular organismal process; is a regulation of leaf development
Regulates: negatively regulates leaf development
